L-732,138
Homo sapiens, DGIdb

Targets (5):
- CYP2C19 (cytochrome P450 family 2 subfamily C member 19): DTC
- CYP2C9 (cytochrome P450 family 2 subfamily C member 9): DTC
- CYP3A4 (cytochrome P450 family 3 subfamily A member 4): DTC
- TACR1 (tachykinin receptor 1): inhibitor; GuideToPharmacology
- USP1 (ubiquitin specific peptidase 1): DTC
